HFM1
Homo sapiens, miEAA, miRTarBase mature

microRNAs (11):
hsa-miR-551b-5p, hsa-miR-4262, hsa-miR-181d-5p, hsa-miR-181b-5p, hsa-miR-218-5p, hsa-miR-124-3p, hsa-miR-335-5p, hsa-miR-4724-5p, hsa-miR-181c-5p, hsa-miR-2681-5p, hsa-miR-181a-5p
